Organism: Homo sapiens
Source: ChEA3 tissue library, all tissues
Content: genes co-expressed with the factor in samples of this tissue

Co-expressed genes (300):
HSPA1A, HSPA1B, MDC1, RP6-24A23.6, CDC25A, CSNK1E, PLS3, PARP1, SSRP1, PRPF19, RNF40, HOXD10, SRRT, KHSRP, NCAPG2, U2AF2, NUP205, TAF15, TSSK5P, RPRD1A, CHTF18, SLFN11, CCT7, SMC1A, NOP14,
KIF7, PRPS1, TCOF1, ZNF24, AMOT, RPL8, CDC6, XRCC6, RAC3, SNRNP200, ILF3, SRCAP, SNRPB, NCAPH, CENPU, NT5C3B, SETD1A, SF3A1, RANGAP1, MCM2, KPNB1, DHFR, ACIN1, PSMD3, RADX,
ZNF768, FKBP4, VARS2, BRD2, GLO1, STIP1, RPL36A, MCM3, NCAPD3, COPS3, FAM199X, RAD54L, CCT3, ZWINT, IRS4, SERBP1, TICRR, HSPH1, KDM5C, ICMT, PRRC2A, DIS3, MCM10, PNN, NSUN2,
PWP2, HNRNPC, SUPT6H, FANCI, NONO, RNF138, LMNB2, RPL23AP42, CCHCR1, FOXM1, PHB1, MTOR, HDAC3, LDHB, NOC2L, CNOT3, HNRNPA2B1, PIP5K1A, EIF3A, RBM3, LOC102724560, TOMM20, ABCF1, PRC1, NOP2,
LINC02693, RBM26, HOXD11, HOXD13, PRMT5, MTHFD1, GPATCH4, TRIP13, POLE, DDX21, WBP11, FUS, AHSA1, ST13, CPSF7, LUC7L2, HSP90AB1, DNAJC7, FAM168B, YBX1, KHDC4, HSPD1, ETF1, HNRNPA3, CCT4,
PYGL, SMARCB1, ZNF664, SMG5, ATF4, EIF4G3, NEMP1, LAS1L, C1QBP, RRP1B, BMS1, NOMO3, PABPC4L, MCM7, HNRNPU, NME2, MBD3, UBA1, HDAC1, TOP3A, IPO4, HNRNPM, AC009336.19, HNRNPAB, RPL4,
SRP68, DDX11, PKN3, MRFAP1, CMTR1, PPP5C, SENP3, RCC1, SMARCD1, RANBP1, CCDC117, NUP133, ESPL1, SRSF1, SF3B3, RPS17, EXO1, CTPS1, CCDC47, ZNF777, MCM4, BUB1, XPO5, PRPF8, DHX30,
DDB1, SPAG5, RFC5, RBM17, TSPYL2, FUBP3, WDR5, IQGAP3, EEF1A1, MRPL37, ATPAF1, KAT2A, EEF2, PHB2, FAM53C, NBR1, EIF3C, THOC3, ABCE1, NOLC1, MYBL2, GTF3C1, ENSA, CHD1L, INTS14,
MED24, DDX39B, TRIM28, HSP90AA1, LRRC59, GBF1, AGAP9, ZRANB2, TONSL, CHAF1A, HOXB6, RPL22, MYBBP1A, PAXIP1, ABCF2, ERH, NCAPD2, CDK16, HNRNPD, SAE1, CCDC86, MAZ, ZNF598, RFC1, ATAD3A,
PTBP1, HSPA9, MZT1, FTSJ3, UBE3C, FBL, MED1, TAOK2, IMPDH2, HNRNPL, CLK2, DVL2, TAF5L, TMEM106C, WDR77, TRAP1, ZKSCAN8, ZNF282, CAD, PBX2, POLG, CCT6A, PES1, CHUK, ALDH18A1,
OBI1, DUS1L, TIMELESS, DDX42, UBA2, PPP2R5D, TCERG1, GSTM3P1, TFAM, ALKBH5, IREB2, CDC23, EFTUD2, MRPL12, BYSL, RUVBL1, ANAPC1, EIF4H, CDC7, RAD51AP1, NEURL4, RPA1, USP5, DASS-161H22.6, IPO7,
YWHAE, GNL2, UBAP2L, STARD7, NUP153, NDC1, PPP1R8, DHX16, SNRNP70, ADIPOR2, UBQLN4, KHDRBS1, MFN2, MPI, CIZ1, PPP4C, ACLY, NCAPG, PDCD11, RBM22, SMARCA5, TUFM, XPO7, POLDIP2, COCH

Transcription factor: FOXE3 (forkhead box E3)
